protein-RNA complex assembly
Xenopus tropicalis, Gene Ontology annotations

The aggregation, arrangement and bonding together of proteins and RNA molecules to form a ribonucleoprotein complex.

Identifier: GO:0022618
Synonyms: ribonucleoprotein complex assembly; RNA-protein complex assembly; RNP complex assembly
Parent terms: is a protein-containing complex assembly; is a protein-RNA complex organization; part of ribonucleoprotein complex biogenesis
Child terms with annotated genes: ribosomal large subunit assembly (10); ribosomal small subunit assembly (7); spliceosomal complex assembly (28); generation of catalytic spliceosome for first transesterification step (2); generation of catalytic spliceosome for second transesterification step (3); spliceosomal snRNP assembly (21); spliceosomal conformational changes to generate catalytic conformation (5); small nucleolar ribonucleoprotein complex assembly (9); formation of translation preinitiation complex (5); formation of cytoplasmic translation initiation complex (14); mRNA splice site recognition (15); small-subunit processome assembly (1); RISC complex assembly (2); assembly of large subunit precursor of preribosome (1); telomerase holoenzyme complex assembly (1)
Aspect: biological process
Evidence codes: IEA electronic annotation; ISS sequence or structural similarity

Genes annotated directly (3):
- shq1 (SHQ1, H/ACA ribonucleoprotein assembly factor): acts upstream of or within, ISS
- snrpf (small nuclear ribonucleoprotein polypeptide F): acts upstream of or within, IEA
- strap (serine/threonine kinase receptor associated protein): acts upstream of or within, IEA

Further genes annotated to more specific terms (96):
ruvbl1, prpf6, mrm2, snrpd3, prpf31, mdn1, celf2, xab2, puf60, eif3c, srpk1, luc7l3, aar2, XB5772073, eif3i, rpf2, snrpg, eif3b, u2af2, eral1, snrpd2, eif3j, prpf39, znhit6, eif3m,
ddx20, eif3l, lsm4, mrto4, ptges3, rbm5, mcts1, luc7l2, sf3a2, eif3f, eif3a, pih1d1, LOC101733192, clp1, gemin7, prpf39.2, eif3d, rps28, eif3k, gemin2, eif5, nopchap1, eif3h, prpf18, abt1,
naf1, pih1d2, mtg1, rpsa, snrpd1, gemin5, celf1, rrp7a, prmt7, scaf11, eif2d, LOC100144966, eif2s3, denr, brix1, srpk2, clns1a, yju2, luc7l, tarbp2, nufip1, nop53, usp39, gemin8, sfswap,
ruvbl2, snrpc, isy1, eif3g, eif2s2, gemin4, coil, gemin6, pwp2, rps14, eif3e, sf3b1, ddx28, eif6, celf5, celf4, snrpe, gtpbp10, srpk3, khdc4, celf3
